Organism: Homo sapiens
Source: Harmonizome dataset DisGeNET Gene-Disease Associations
Set type: disease
Association: gene-disease associations curated from genetic association studies
Measurement: genetic association by data aggregation from genome-wide association and other genetic association studies

Genes (13):
- ACTA2 (actin alpha 2, smooth muscle)
- CAV1 (caveolin 1)
- CCL2 (C-C motif chemokine ligand 2)
- CCL7 (C-C motif chemokine ligand 7)
- CCL8 (C-C motif chemokine ligand 8)
- CD34 (CD34 molecule)
- COL1A1 (collagen type I alpha 1 chain)
- CYP27B1 (cytochrome P450 family 27 subfamily B member 1)
- DCN (decorin)
- TGFB1 (transforming growth factor beta 1)
- TGM2 (transglutaminase 2)
- TLR4 (toll like receptor 4)
- TLR7 (toll like receptor 7)

Gene list: Nephrogenic Fibrosing Dermopathy
Link: https://www.disgenet.org/browser/0/1/0/C1619692
